Organism: Caenorhabditis elegans
Source: WormEnrichr library GO Biological Process GeneRIF
Set type: genes linked to the term through PubMed papers that mention both

Genes (37):
hsp-16.2, sta-1, nrde-3, lbp-5, unc-116, asm-3, trx-1, bar-1, daf-2, pry-1, tank-1, skn-1, age-1, hrde-1, sod-1, clk-1, cdc-14, zfp-1, unc-83, ocr-2, daf-16, egl-4, yap-1, npp-20, crim-1,
myrf-1, ooc-5, grp-1, cul-4, hcp-4, mdf-1, atfs-1, stip-1, npp-5, psa-3, apr-1, myrf-2

Gene list: nuclear import (GO:0051170)
